Phenotype: caudal periventricular hypothalamus
Species: Danio rerio
Database: ZFIN single-gene phenotypes, by affected structure or process
Description: Diencephalic nucleus which is part of the caudal hypothalamus and surrounds the paired posterior ventricular recesses of the third ventricle. From Neuroanatomy of the Zebrafish Brain.
Identifier: ZFA:0000324
Synonyms: caudal zone of periventricular hypothalamus; nucleus periventricularis hypothalami, zona caudalis
Parent terms: is a diencephalic nucleus; part of caudal hypothalamic zone
Aspect: zebrafish anatomy

Genes whose perturbation gives this phenotype (3):
- gba1 (glucosylceramidase beta 1): (dopaminergic neuron decreased amount) gba1<sh391/sh391> (TL) ZDB-PUB-150918-13
- lef1 (lymphoid enhancer binding factor 1): (decreased amount) lef1<zd11/zd11>; w25Tg ZDB-PUB-170825-4; (decreased distribution) lef1<zd11/zd11>; w25Tg ZDB-PUB-170825-4; (serotonin secreting cell decreased amount) lef1<zd11/zd11>; w25Tg ZDB-PUB-170825-4; 1 more
- ntrk2b (neurotrophic tyrosine kinase, receptor, type 2b): (has fewer parts of type caudal periventricular hypothalamus serotonergic neuron) ntrk2b<sa13660/sa13660> ZDB-PUB-190216-5; (has fewer parts of type caudal periventricular hypothalamus serotonergic neuron) WT + MO2-ntrk2b ZDB-PUB-190216-5
